# adult-onset Still's disease

Organism: Rattus norvegicus
Source: Alliance of Genome Resources disease annotations
Evidence codes: IEA electronic annotation

A rheumatoid arthritis that is characterized by high fevers, rash, sore throat and joint pain.

Associated genes (2):
- Hgf (hepatocyte growth factor): marker via orthology, IEA based on HGF (Hsa)
- Vegfa (vascular endothelial growth factor A): marker via orthology, IEA based on VEGFA (Hsa)

Identifier: DOID:14256
Synonyms: adult-onset Still disease; adult-onset Stills disease
Parent terms: is a rheumatoid arthritis
